Organism: Homo sapiens
Source: Enrichr library Rummagene kinases
Set type: gene sets mined from supplementary tables of open-access papers
Resource: https://rummagene.com/

Genes (144):
- ABCC3 (ATP binding cassette subfamily C member 3)
- ABHD14B (abhydrolase domain containing 14B)
- ABTB2 (ankyrin repeat and BTB domain containing 2)
- ACSL5 (acyl-CoA synthetase long chain family member 5)
- ADGRG1 (adhesion G protein-coupled receptor G1)
- ANXA6 (annexin A6)
- AP1G2 (adaptor related protein complex 1 subunit gamma 2)
- ARRDC3 (arrestin domain containing 3)
- ASS1 (argininosuccinate synthase 1)
- ATG13 (autophagy related 13)
- B3GNT5 (UDP-GlcNAc:betaGal beta-1,3-N-acetylglucosaminyltransferase 5)
- BACH1 (BTB domain and CNC homolog 1)
- BDH2 (3-hydroxybutyrate dehydrogenase 2)
- BHLHE40 (basic helix-loop-helix family member e40)
- CALCOCO1 (calcium binding and coiled-coil domain 1)
- CAPG (capping actin protein, gelsolin like)
- CBLB (Cbl proto-oncogene B)
- CD9 (CD9 molecule)
- CDCP1 (CUB domain containing protein 1)
- CHMP2A (charged multivesicular body protein 2A)
- CLDN12 (claudin 12)
- COL6A2 (collagen type VI alpha 2 chain)
- CREBRF (CREB3 regulatory factor)
- CREG1 (cellular repressor of E1A stimulated genes 1)
- CST3 (cystatin C)
- CTBP2 (C-terminal binding protein 2)
- CTH (cystathionine gamma-lyase)
- CTSB (cathepsin B)
- DALRD3 (DALR anticodon binding domain containing 3)
- DBNDD2 (dysbindin domain containing 2)
- DNAJB9 (DnaJ heat shock protein family (Hsp40) member B9)
- DNAJC4 (DnaJ heat shock protein family (Hsp40) member C4)
- DUSP1 (dual specificity phosphatase 1)
- DUSP10 (dual specificity phosphatase 10)
- DUSP5 (dual specificity phosphatase 5)
- DUSP6 (dual specificity phosphatase 6)
- EGR1 (early growth response 1)
- EIF2S3 (eukaryotic translation initiation factor 2 subunit gamma)
- EIF2S3B (eukaryotic translation initiation factor 2 subunit gamma B)
- ELL2 (elongation factor for RNA polymerase II 2)
- EPAS1 (endothelial PAS domain protein 1)
- ERO1B (endoplasmic reticulum oxidoreductase 1 beta)
- ERRFI1 (ERBB receptor feedback inhibitor 1)
- FBXO32 (F-box protein 32)
- FHL1 (four and a half LIM domains 1)
- G0S2 (G0/G1 switch 2)
- GADD45A (growth arrest and DNA damage inducible alpha)
- GLIPR1 (GLI pathogenesis related 1)
- GLRX (glutaredoxin)
- GMFG (glia maturation factor gamma)
- GRAMD1A (GRAM domain containing 1A)
- GRN (granulin precursor)
- GYPC (glycophorin C (Gerbich blood group))
- H6PD (hexose-6-phosphate dehydrogenase/glucose 1-dehydrogenase)
- HBP1 (HMG-box transcription factor 1)
- HERPUD1 (homocysteine inducible ER protein with ubiquitin like domain 1)
- HES1 (hes family bHLH transcription factor 1)
- HSP90B1 (heat shock protein 90 beta family member 1)
- HSP90B2P (heat shock protein 90 beta family member 2, pseudogene)
- HSPA5 (heat shock protein family A (Hsp70) member 5)
- IER2 (immediate early response 2)
- IGFBP7 (insulin like growth factor binding protein 7)
- IL1A (interleukin 1 alpha)
- IRAK2 (interleukin 1 receptor associated kinase 2)
- IRF9 (interferon regulatory factor 9)
- JUN (Jun proto-oncogene, AP-1 transcription factor subunit)
- JUND (JunD proto-oncogene, AP-1 transcription factor subunit)
- KDM7A (lysine demethylase 7A)
- KLF4 (KLF transcription factor 4)
- KLF6 (KLF transcription factor 6)
- LAMB3 (laminin subunit beta 3)
- LDAF1 (lipid droplet assembly factor 1)
- LGALS3 (galectin 3)
- LGALS3BP (galectin 3 binding protein)
- LHPP (phospholysine phosphohistidine inorganic pyrophosphate phosphatase)
- LRRC8A (leucine rich repeat containing 8 VRAC subunit A)
- MCL1 (MCL1 apoptosis regulator, BCL2 family member)
- MCTP1 (multiple C2 and transmembrane domain containing 1)
- MMP14 (matrix metallopeptidase 14)
- MNDA (myeloid cell nuclear differentiation antigen)
- MXD1 (MAX dimerization protein 1)
- MXRA7 (matrix remodeling associated 7)
- MYOF (myoferlin)
- NDRG1 (N-myc downstream regulated 1)
- NIPAL3 (NIPA like domain containing 3)
- NOP53 (NOP53 ribosome biogenesis factor)
- OAF (out at first homolog)
- OS9 (OS9 endoplasmic reticulum lectin)
- P2RX4 (purinergic receptor P2X 4)
- PDLIM5 (PDZ and LIM domain 5)
- PHLDA2 (pleckstrin homology like domain family A member 2)
- PLAAT3 (phospholipase A and acyltransferase 3)
- PLAT (plasminogen activator, tissue type)
- PNRC1 (proline rich nuclear receptor coactivator 1)
- POLD4 (DNA polymerase delta 4, accessory subunit)
- PPP1R15A (protein phosphatase 1 regulatory subunit 15A)
- PRSS1 (serine protease 1)
- PRSS2 (serine protease 2)
- PRSS3 (serine protease 3)
- PRSS3P2 (PRSS3 pseudogene 2)
- PTK2B (protein tyrosine kinase 2 beta)
- PYHIN1 (pyrin and HIN domain family member 1)
- R3HDM4 (R3H domain containing 4)
- RALGDS (ral guanine nucleotide dissociation stimulator)
- RHOB (ras homolog family member B)
- RING1 (ring finger protein 1)
- RIPK2 (receptor interacting serine/threonine kinase 2)
- RNF19B (ring finger protein 19B)
- RPL27A (ribosomal protein L27a)
- S100A6 (S100 calcium binding protein A6)
- SAT1 (spermidine/spermine N1-acetyltransferase 1)
- SEL1L3 (SEL1L family member 3)
- SERPINE1 (serpin family E member 1)
- SERPINE2 (serpin family E member 2)
- SERTAD1 (SERTA domain containing 1)
- SGK1 (serum/glucocorticoid regulated kinase 1)
- SHANK2 (SH3 and multiple ankyrin repeat domains 2)
- SIL1 (SIL1 nucleotide exchange factor)
- SLC16A1 (solute carrier family 16 member 1)
- SLC2A14 (solute carrier family 2 member 14)
- SLC2A3 (solute carrier family 2 member 3)
- SPRY4 (sprouty RTK signaling antagonist 4)
- SRPX2 (sushi repeat containing protein X-linked 2)
- STAT2 (signal transducer and activator of transcription 2)
- STC1 (stanniocalcin 1)
- STING1 (stimulator of interferon response cGAMP interactor 1)
- TCP11L2 (t-complex 11 like 2)
- TGIF1 (TGFB induced factor homeobox 1)
- TIMP1 (TIMP metallopeptidase inhibitor 1)
- TIPARP (TCDD inducible poly(ADP-ribose) polymerase)
- TMEM156 (transmembrane protein 156)
- TMEM71 (transmembrane protein 71)
- TNFAIP3 (TNF alpha induced protein 3)
- TNFSF15 (TNF superfamily member 15)
- TPP1 (tripeptidyl peptidase 1)
- TRIB1 (tribbles pseudokinase 1)
- UBA1 (ubiquitin like modifier activating enzyme 1)
- UBE2L6 (ubiquitin conjugating enzyme E2 L6)
- UFM1 (ubiquitin fold modifier 1)
- WWTR1 (WW domain containing transcription regulator 1)
- YPEL5 (yippee like 5)
- ZBTB43 (zinc finger and BTB domain containing 43)
- ZFP36 (ZFP36 zinc finger CCCH-type)
- ZFP36L1 (ZFP36 like 1 zinc finger CCCH-type)

Set: PMC8933915-12935 2022 2542 MOESM7 ESM.xlsx-2-DG MET GS-SAM MET
Study: PMC8933915
